# Cilazapril Metabolism Pathway

Organism: Mus musculus
Source: SMPDB, Enrichment Map gene sets
Note: members projected from human orthologs

Genes (1):
- Ace (angiotensin I converting enzyme)

Identifier: SMP0000592
